# phosphomevalonate kinase activity

Organism: Xenopus laevis
Source: Gene Ontology annotations
Aspect: molecular function
Evidence codes: IEA electronic annotation

Catalysis of the reaction: (R)-5-phosphomevalonate + ATP = (R)-5-diphosphomevalonate + ADP + H+.

Genes annotated directly (1):
- pmvk.L (phosphomevalonate kinase L homeolog): enables, IEA

Identifier: GO:0004631
Parent terms: is a kinase activity; is a phosphotransferase activity, phosphate group as acceptor
